# Primary hyperoxaluria type 1

Organism: Homo sapiens
Source: Enrichr library Rare Diseases GeneRIF ARCHS4 Predictions
Set type: genes associated with a disease
Resource: https://www.ncbi.nlm.nih.gov/gene/about-generif

Genes (200):
A1BG, AADAC, ABCB11, ABCB4, ABCC6, ABCG5, ABCG8, AC236040.1, ACMSD, ACOT12, ACOX2, ACSM2A, ACSM2B, ACSM5, ADH1A, ADH1B, ADH1C, ADH4, ADH6, AFM, AGXT, AGXT2, AKR1C4, ALB, ALDH4A1,
ALDH8A1, AMBP, AMDHD1, ANG, ANGPTL3, AOX1, APCS, APOA5, APOC1, APOC2, APOC3, APOC4, APOC4-APOC2, APOF, APOH, ARG1, ASGR2, ASL, AZGP1P1, BAAT, BHMT, BHMT2, C3P1, C4A, C4B,
C4BPA, C6, C8A, C8B, C8G, C9, CES1, CFB, CFH, CFHR1, CFHR2, CFHR3, CFHR4, CFHR5, CPB2, CYP2A6, CYP2A7, CYP2B6, CYP2C18, CYP2C8, CYP2C9, CYP2D6, CYP2E1, CYP3A4, CYP3A7,
CYP4A11, CYP4A22, CYP4F2, CYP8B1, DAO, DIO1, DMGDH, DPYS, EHHADH, EPHX1, F11, F12, F13B, F2, F7, F9, FCN2, FETUB, FGA, FGB, FGG, FGL1, FMO3, FTCD, G6PC1,
GATM, GBP7, GC, GCGR, GJB1, GLYAT, GLYATL1, GLYCTK, GNMT, GYS2, HABP2, HAO1, HAO2, HGD, HGFAC, HMGCS2, HP, HPD, HPN, HPR, HPX, HRG, HSD17B6, IGFALS, INHBC,
ITIH1, ITIH3, ITIH4, KLKB1, KNG1, LPA, MAOB, MASP2, MAT1A, MBL2, MST1, MTARC2, MTND4P20, NAT2, NR1I2, OGDHL, ORM1, ORM2, OTC, PAH, PC, PCK2, PGLYRP2, PIPOX, PLG,
PLGLB2, PON1, POR, PROC, PRODH2, RBP4, RBP5, RGN, RP11-35N6.6, RP4-608O15.3, RP5-966M1.6, RTP3, SAA4, SARDH, SDS, SEC16B, SERPINA10, SERPINA4, SERPINC1, SERPIND1, SERPINF2, SHMT1, SLC10A1, SLC17A1, SLC22A1,
SLC22A10, SLC22A7, SLC25A47, SLC27A2, SLC28A1, SLC2A2, SLC38A3, SLCO1B1, SORD, SULT2A1, TAT, TDO2, TF, TFR2, TMPRSS6, UGT1A3, UGT1A4, UGT1A9, UGT2B10, UGT2B15, UGT2B4, UGT2B7, UGT3A1, UROC1, VTN
